Organism: Macaca mulatta
Source: Gene Ontology annotations
Aspect: biological process
Evidence codes: IEA electronic annotation

Genes annotated directly (1):
- RARS1: involved in, IEA

GO term: arginyl-tRNA aminoacylation
The process of coupling arginine to arginyl-tRNA, catalyzed by arginyl-tRNA synthetase. The arginyl-tRNA synthetase is a class-I synthetase. The activated amino acid is transferred to the 2'-OH group of an alanine accetping tRNA. The 2'-O-aminoacyl-tRNA will ultimately migrate to the 3' position via transesterification.
Identifier: GO:0006420
Parent terms: is a tRNA aminoacylation for protein translation
